NMDA glutamate receptor activity
Gallus gallus, Gene Ontology annotations

A cation channel that opens in response to binding by extracellular glutmate, but only if glycine or D-serine is also bound and the membrane is depolarized. Voltage gating is indirect, due to ejection of bound magnesium from the pore at permissive voltages.

Identifier: GO:0004972
Synonyms: N-methyl-D-aspartate selective glutamate receptor activity; NMDA receptor
Parent terms: is a glutamate-gated receptor activity; is a voltage-gated monoatomic ion channel activity
Aspect: molecular function
Evidence codes: IBA biological aspect of ancestor; IEA electronic annotation; ISS sequence or structural similarity

Genes annotated directly (6):
- GRIN2A (glutamate ionotropic receptor NMDA type subunit 2A): enables, IEA
- GRIN3A (glutamate ionotropic receptor NMDA type subunit 3A): contributes to, IBA | enables, IEA
- GRIN1 (glutamate ionotropic receptor NMDA type subunit 1): contributes to, IBA; IEA | enables, IEA
- GRIN2B (glutamate ionotropic receptor NMDA type subunit 2B): enables, ISS; IBA; IEA
- GRIN2C (glutamate ionotropic receptor NMDA type subunit 2C): enables, IBA; IEA
- GRIN3B (glutamate ionotropic receptor NMDA type subunit 3B): contributes to, IBA
